neuronal action potential propagation
Rattus norvegicus, Gene Ontology annotations

The propagation of an action potential along an axon, away from the soma.

Identifier: GO:0019227
Parent terms: is a nervous system process; is a action potential propagation; part of transmission of nerve impulse
Aspect: biological process
Evidence codes: ISO sequence orthology; ISS sequence or structural similarity

Genes annotated directly (1):
- Cntnap1 (contactin associated protein 1): involved in, ISS (occurs in sciatic nerve); ISO

Genes annotated directly: acts upstream of or within, ISO (11):
Pmp22, Nrcam, Cldn19, Cacnb4, Atp1a2, Clcn1, Ntrk3, Scn1b, Ntrk2, Scn1a, Fkbp1b
